nitrogen utilization
Xenopus tropicalis, Gene Ontology annotations

A series of processes that forms an integrated mechanism by which a cell or an organism detects the depletion of primary nitrogen source, usually ammonia, and then activates genes to scavenge the last traces of the primary nitrogen source and to transport and metabolize alternative nitrogen sources. The utilization process begins when the cell or organism detects nitrogen levels, includes the activation of genes whose products detect, transport or metabolize nitrogen-containing substances, and ends when nitrogen is incorporated into the cell or organism's metabolism.

Identifier: GO:0019740
Parent terms: is a response to nutrient levels; is a intracellular nitrogen homeostasis
Aspect: biological process
Evidence codes: IBA biological aspect of ancestor

Shown not to apply (1):
- lgsn (lengsin, lens protein with glutamine synthetase domain): involved in, IBA
